Organism: Homo sapiens
Source: Harmonizome dataset CTD Gene-Chemical Interactions
Set type: chemical
Association: gene-chemical associations by manual literature curation
Measurement: association by literature curation

Genes (55):
- IGFBP1 (insulin like growth factor binding protein 1)
- HSD17B4 (hydroxysteroid 17-beta dehydrogenase 4)
- SOD2 (superoxide dismutase 2)
- HSD3B2 (hydroxy-delta-5-steroid dehydrogenase, 3 beta- and steroid delta-isomerase 2)
- HSD11B1 (hydroxysteroid 11-beta dehydrogenase 1)
- FASLG (Fas ligand)
- TP53 (tumor protein p53)
- CYP11A1 (cytochrome P450 family 11 subfamily A member 1)
- STAR (steroidogenic acute regulatory protein)
- HSD3B1 (hydroxy-delta-5-steroid dehydrogenase, 3 beta- and steroid delta-isomerase 1)
- BCL2L11 (BCL2 like 11)
- PTGS2 (prostaglandin-endoperoxide synthase 2)
- PRKAR2B (protein kinase cAMP-dependent type II regulatory subunit beta)
- LIF (LIF interleukin 6 family cytokine)
- CGB3 (chorionic gonadotropin subunit beta 3)
- NR3C2 (nuclear receptor subfamily 3 group C member 2)
- CIDEC (cell death inducing DFFA like effector c)
- LHB (luteinizing hormone subunit beta)
- NR5A1 (nuclear receptor subfamily 5 group A member 1)
- IL6 (interleukin 6)
- FOXO1 (forkhead box O1)
- LEP (leptin)
- FSHB (follicle stimulating hormone subunit beta)
- PGR (progesterone receptor)
- LEPR (leptin receptor)
- DIO2 (iodothyronine deiodinase 2)
- DHRS3 (dehydrogenase/reductase 3)
- CREB1 (cAMP responsive element binding protein 1)
- SIRT1 (sirtuin 1)
- NR4A1 (nuclear receptor subfamily 4 group A member 1)
- CCL2 (C-C motif chemokine ligand 2)
- HSD11B2 (hydroxysteroid 11-beta dehydrogenase 2)
- CYP19A1 (cytochrome P450 family 19 subfamily A member 1)
- GADD45A (growth arrest and DNA damage inducible alpha)
- DIO3 (iodothyronine deiodinase 3)
- CYP17A1 (cytochrome P450 family 17 subfamily A member 1)
- NR3C1 (nuclear receptor subfamily 3 group C member 1)
- BAX (BCL2 associated X, apoptosis regulator)
- PRL (prolactin)
- IL1B (interleukin 1 beta)
- PLD1 (phospholipase D1)
- SPP1 (secreted phosphoprotein 1)
- IL1A (interleukin 1 alpha)
- PTK2 (protein tyrosine kinase 2)
- TNF (tumor necrosis factor)
- CFLAR (CASP8 and FADD like apoptosis regulator)
- FOXO3 (forkhead box O3)
- EZH2 (enhancer of zeste 2 polycomb repressive complex 2 subunit)
- CYP1B1 (cytochrome P450 family 1 subfamily B member 1)
- EGF (epidermal growth factor)
- MAPK1 (mitogen-activated protein kinase 1)
- CRH (corticotropin releasing hormone)
- HSD17B2 (hydroxysteroid 17-beta dehydrogenase 2)
- MAPK3 (mitogen-activated protein kinase 3)
- LPL (lipoprotein lipase)

Gene list: 8-Bromo Cyclic Adenosine Monophosphate
Link: http://ctdbase.org/detail.go?type=chem&acc=D015124
